Organism: Homo sapiens
Source: Harmonizome dataset JASPAR Predicted Transcription Factor Targets
Set type: transcription factor
Association: target gene-transcription factor associations predicted using known transcription factor binding site motifs
Measurement: association by computational motif search

Genes (455):
ACADM, ACSF2, ACSL1, ACSL3, ADGRL4, ADH7, AFM, ALPK1, ALX1, AMMECR1, AMTN, ANTXR2, ANXA10, ANXA8L1, ARF4, ARFGEF3, ARHGAP15, ARHGAP24, ARHGAP26, ARRDC5, ATP1A1, ATP1B4, ATP6V0A1, ATP6V1G2-DDX39B, AVPR1A,
BEX2, BIRC3, BMPR2, BOD1L1, BPIFA4P, BRD2, BTNL3, C10orf53, C22orf42, C2orf72, CAAP1, CABP4, CAPG, CAPS2, CARF, CBX3, CCDC106, CCDC178, CCDC59, CCL7, CCT2, CD300LD, CD4, CD84, CD86,
CDC27, CDH18, CDKN2A, CDR1, CEP126, CEP57L1, CETN1, CHMP3, CHST2, CLCN3, CMKLR1, CNRIP1, COBLL1, COL15A1, COLEC11, COMT, CORO6, COX15, COX7B2, CPNE5, CPS1, CRISP2, CSTL1, CTSE, CXCL10,
CXCR6, CYBRD1, CYP1B1, CYP21A2, DCAF12L1, DCBLD1, DDI2, DDX18, DDX39B, DEFB125, DHX16, DHX34, DICER1, DLK2, DLL3, DNAI4, DNAJC24, DRC5, DTNA, DUS2, DUSP13B, ECT2L, EDNRB, EEF1A1P9, EFHC2,
EHMT2, EI24, EIF2B5, ELOF1, ENOSF1, EPHB6, ETV1, EYA3, FABP4, FAM209B, FASTKD2, FBXL3, FBXO15, FBXO22-AS1, FBXW11, FBXW7, FCGR1BP, FCGR3A, FGFR1OP2, FHL2, FLJ13224, FLOT1, FRMD6, FSAF1, GALNT2,
GALR1, GCNA, GIMAP6, GJB1, GMEB1, GNL1, GNPDA2, GPHRB, GPR137B, GPX2, GRIP1, GRM1, GRM3, GSDMC, GSTM1, GSTM5, GTPBP6, GUCY1A2, H4C5, HARS2, HBA1, HBP1, HCG26, HCP5, HINT3,
HIVEP1, HLA-C, HLA-E, HOXD13, HSP90B3P, HSPB7, IFRD1, IGFBPL1, IL17A, IL20, ING3, INIP, INTS12, IRF2, ISG20L2, ISY1, ISY1-RAB43, ITPRIP, KAT14, KCNE3, KCNG3, KCNH8, KCNJ16, KDR, KLC4,
KLHL1, KLHL41, KLRK1, KPNB1, KRT10, KRTAP10-7, KRTAP24-1, KRTAP4-3, LARP1, LCE2A, LCMT2, LDOC1, LHCGR, LIG4, LILRA6, LIMS1, LINC00685, LOC100128164, LOC284379, LOC401242, LOC440434, LRRC7, LSM2, LYZL2, LZIC,
M1AP, MAGEC2, MALL, MAMDC2, MAP3K19, MAPK10, MARCHF11, MBLAC1, MBNL2, MEF2A, MEF2C, MEFV, METTL15, MFSD11, MGMT, MGP, MICU1, MILR1, MIR1279, MIR1297, MIR1827, MIR1915HG, MIR221, MIR2277, MIR24-1,
MIR302A, MIR34B, MIR3648-1, MIR3665, MIR3687-1, MIR4280, MIR548F1, MIR548F4, MIR889, MIR942, MIRLET7I, MIXL1, MON1B, MON2, MORN4, MPPE1, MRFAP1L1, MSMB, MTRFR, MYL1, MYO1A, NAP1L2, NAP1L4, NAPRT, NBPF14,
NCKAP1, NDUFS3, NDUFV2, NEDD8, NEDD8-MDP1, NEU1, NFKB2, NKAPL, NME8, NPM1, NRK, NT5E, NUBPL, OMD, OPN4, OR1L4, OR1N1, OR2AG2, OR2B6, OR2D2, OR2K2, OR4D2, OR4E2, OR5AR1, OR5M3,
OR6C70, OR7D2, OR8J1, OSBPL10, OSTM1, OXTR, PACC1, PAIP1, PARK7, PATL2, PC, PCDHGA7, PDC, PDE4DIP, PDXDC1, PGAM4, PGAP2, PGBD5, PIGP, PIM1, PIPSL, PJA1, PKHD1, PLAC9, PLK1,
PNN, PNRC2, POC5, POLR2F, PPP2R2B, PRDM10-DT, PRDM15, PREPL, PROK2, PRRC2A, PSMC4, PSMD14, PTCHD4, PTEN, PTP4A2, RAB10, RAB3IP, RAD52, RAI14, RANBP9, RARS1, RCL1, REG3A, REXO1L1P, REXO1L2P,
RFLNB, RNF138P1, RNF170, RNF26, RNF39, RPL21P44, RPS6KA5, RTP2, RUMY4, RWDD4, SARS1, SC5D, SCGB1D4, SDCBP2, SDCCAG8, SEC62, SEMA6A, SERPINB10, SFMBT1, SGCD, SGMS2, SGPP1, SH3GL3, SHC4, SIAH3,
SKINT1L, SLC16A11, SLC22A2, SLC24A2, SLC25A26, SLC35E2A, SLC35E4, SLC35F2, SLC49A4, SLC6A15, SLC71A2, SLC71A3P, SLCO1B3, SLFN13, SNORD114-14, SNORD114-18, SNORD114-6, SNORD126, SNORD59A, SNORD78, SNTA1, SNURF, SNX1, SNX29, SPAG11B,
SPANXA2-OT1, SPATA31F1, SPR, SPRY1, SPX, SRPK2, STAM2, STK35, STX12, STX7, SUPT6H, SYDE2, TACC2, TACR3, TAS2R13, TBC1D19, TCF19, TDRP, TEX26, TFCP2L1, TFRC, THSD7B, TIE1, TLE3, TMEM39A,
TNF, TNXB, TPST2, TRARG1, TRIM26, TRIM40, TRMT5, TRPM8, TSPEAR, TTC1, TTC4, TTLL5, TYK2, TYRP1, UACA, UBA6, UBE2A, UBE2Z, UBL3, UBN1, UBR4, UGP2, UGT2B15, UGT2B17, UGT8,
UIMC1, VAC14, VARS1, VGLL4, VPS35L, VPS37C, WASF2, WASHC2A, WDR12, WDR5B, WEE2, WFDC9, WNT8B, WSCD2, WWC2-AS2, ZBP1, ZBTB43, ZCCHC17, ZCCHC18, ZFP57, ZNF223, ZNF267, ZNF320, ZNF577, ZNF615,
ZNF641, ZNF709, ZNF782, ZNF83, ZNF850

Gene set: SRY
sex determining region Y. This intronless gene encodes a transcription factor that is a member of the high mobility group (HMG)-box family of DNA-binding proteins. This protein is the testis-determining factor (TDF), which initiates male sex determination. Mutations in this gene give rise to XY females with gonadal dysgenesis (Swyer syndrome); translocation of part of the Y chromosome containing this gene to the X chromosome causes XX male syndrome. [provided by RefSeq, Jul 2008] (NCBI Entrez Gene Database, 6736)
Link: http://www.ncbi.nlm.nih.gov/gene/6736
